Organism: Homo sapiens
Source: Gene Ontology annotations
Aspect: biological process
Evidence codes: IDA direct assay; ISS sequence or structural similarity; TAS traceable author statement

Genes annotated directly (4):
- THBS1 (thrombospondin 1): involved in, IDA PMID:16882710
- MIR155HG (MIR155 host gene): involved in, IDA PMID:32671205
- CD68 (CD68 molecule): involved in, ISS (occurs in dendritic cell)
- FCGR2B (Fc gamma receptor IIb): involved in, TAS PMID:26683154

GO term: negative regulation of dendritic cell antigen processing and presentation
Any process that stops, prevents, or reduces the frequency, rate, or extent of dendritic cell antigen processing and presentation.
Identifier: GO:0002605
Synonyms: down regulation of dendritic cell antigen processing and presentation; down-regulation of dendritic cell antigen processing and presentation; downregulation of dendritic cell antigen processing and presentation
Parent terms: is a negative regulation of antigen processing and presentation; is a regulation of dendritic cell antigen processing and presentation
Regulates: negatively regulates dendritic cell antigen processing and presentation
